microRNA set: Holt-Oram Syndrome
Species: Homo sapiens
Database: miEAA, HMDD precursor

microRNAs (1):
hsa-mir-34a
